sensitive to nystatin
Schizosaccharomyces pombe, PomBase single-locus phenotype annotations

A phenotype observed in the vegetative growth phase of the life cycle in which cells show increased sensitivity to nystatin. Cells stop growing (and may die) at a concentration of acetic acid that allows wild type cells to grow.

Identifier: FYPO:0008408
Parent terms: is a increased sensitivity to chemical during vegetative growth

Genes whose perturbation gives this phenotype (1):
- oca3 (TPR repeat-containing protein Oca3): oca3delta (deletion, microscopy) PMID:40124504
